microRNA set: histone deacetylase complex (GO:0000118)
Species: Rattus norvegicus
Database: miEAA, GO Annotations indirect mature

microRNAs (1):
- rno-miR-31a-5p
